tRNA wobble base modification
Homo sapiens, Harmonizome dataset GO Biological Process Annotations 2023

The process in which the nucleotide at position 34 in the anticodon of a tRNA is post-transcriptionally modified. (Gene Ontology, GO_0002097)

Link: http://amigo.geneontology.org/amigo/term/GO_0002097
Set type: biological process
Association: gene-biological process associations from curated gene annotations
Measurement: association by literature curation

Genes (16):
ADAT2 ALKBH1 ALKBH8 CTU1 CTU2 ELP1 ELP2 ELP3 ELP4 ELP5 ELP6 GTPBP3 MOCS3 MTO1 TRMT9B URM1
